Organism: Schizosaccharomyces pombe
Source: PomBase single-locus phenotype annotations

Genes whose perturbation gives this phenotype (2):
- cdc18 (MCM loader): cdc18-C(150-577) (partial_amino_acid_deletion, Not assayed or wild type, Western blot assay) PMID:9755169; cdc18-T6A (amino_acid_mutation, Not assayed or wild type, Western blot assay) PMID:9755169
- cdc25 (protein tyrosine phosphatase Cdc25): cdc25-22 (amino_acid_mutation, Not assayed or wild type, Western blot assay) PMID:9755169

Phenotype: increased protein level during mitotic metaphase
A cell phenotype observed in the vegetative growth phase of the life cycle in which the amount of protein measured in a cell during metaphase of mitosis is higher than normal. Total protein or a specific protein may be affected.
Identifier: FYPO:0006543
Synonyms: increased protein level during metaphase during vegetative growth; increased protein level during metaphase of mitosis
Parent terms: is a increased protein level during mitosis
